preribosome binding
Dictyostelium discoideum, Gene Ontology annotations

Binding to a preribosome.

Identifier: GO:1990275
Parent terms: is a ribonucleoprotein complex binding
Aspect: molecular function
Evidence codes: IBA biological aspect of ancestor

Genes annotated directly (2):
- DDB_G0290029 (C2H2-type zinc finger-containing protein): enables, IBA
- nvl (AAA ATPase domain-containing protein): enables, IBA
